alimentary system (part 1 of 3)
Mus musculus, Alliance of Genome Resources curated wild-type expression

Identifier: EMAPA:16246
Parent terms: is a organ system; part of visceral organ system
Child terms with annotated genes: gut (7808); mouth-foregut junction (5); oral region (5228); anal region (43); alimentary system epithelium (2016); intestine (4850); alimentary system mesenchyme (832); alimentary system smooth muscle (201); alimentary system ectoderm (139); alimentary system endoderm (149); alimentary system vascular element (22); alimentary system mucosa (1021); alimentary system mesentery (268); alimentary system serosa (13)
Aspect: anatomical structure
Further genes annotated only to more specific terms: 6866

Genes expressed here (1957):
- Comt: (TS22, RNA in situ) PMID:14681479
- Gucy1a1: (TS22, RNA in situ) PMID:14681479
- Hnf1b: (TS22, RNA in situ) PMID:14681479
- Cpxm1: (TS22, RNA in situ) PMID:14681479
- Galm: (TS22, RNA in situ) PMID:14681479
- Uck2: (TS22, RNA in situ) PMID:14681479
- Nrip1: (TS22, RNA in situ) PMID:14681479
- Adcy9: (TS22, RNA in situ) PMID:14681479
- Ndufs1: (TS22, RNA in situ) PMID:14681479
- Alas1: (TS22, RNA in situ) PMID:14681479
- Gpx7: (TS22, RNA in situ) PMID:14681479; (TS23, RNA in situ) PMID:21267068
- Oat: (TS22, RNA in situ) PMID:14681479
- Crb1: (TS22, RNA in situ) PMID:14681479
- Papola: (TS22, RNA in situ) PMID:14681479
- Hs3st3b1 (heparan sulfate (glucosamine) 3-O-sulfotransferase 3B1): (TS22, RNA in situ) PMID:14681479
- Sgms1: (TS22, RNA in situ) PMID:14681479
- Calm2: (TS22, RNA in situ) PMID:14681479
- Slc26a7: (TS22, RNA in situ) PMID:14681479
- Ppat: (TS22, RNA in situ) PMID:14681479
- Alg10: (TS22, RNA in situ) PMID:14681479
- Cpd: (TS22, RNA in situ) PMID:14681479
- Eif2ak1: (TS22, RNA in situ) PMID:14681479
- Slc22a4 (solute carrier family 22 (organic cation transporter), member 4): (TS22, RNA in situ) PMID:14681479
- Uqcr11: (TS22, RNA in situ) PMID:14681479
- Pde9a: (TS22, RNA in situ) PMID:14681479
- Ywhag: (TS22, RNA in situ) PMID:14681479
- B4gat1: (TS22, RNA in situ) PMID:14681479
- Gstm7: (TS22, RNA in situ) PMID:14681479
- Ctps2: (TS22, RNA in situ) PMID:14681479
- P4ha2: (TS22, RNA in situ) PMID:14681479
- Nrcam: (TS22, RNA in situ) PMID:14681479
- Syt7: (TS22, RNA in situ) PMID:14681479
- Ide: (TS22, RNA in situ) PMID:14681479
- Ccna2: (TS22, RNA in situ) PMID:14681479
- Ces2g: (TS22, RNA in situ) PMID:14681479
- Kmt2d: (TS22, RNA in situ) PMID:14681479
- Prdx2: (TS22, RNA in situ) PMID:14681479
- Pdgfra: (TS22, RNA in situ) PMID:14681479
- Cox6a1: (TS22, RNA in situ) PMID:14681479
- Atp2b4: (TS22, RNA in situ) PMID:14681479
- Nfe2l2: (TS22, RNA in situ) PMID:14681479
- Pdk3: (TS22, RNA in situ) PMID:14681479
- Nmnat3: (TS22, RNA in situ) PMID:14681479
- Alox15: (TS22, RNA in situ) PMID:14681479
- Gucy2c: (TS22, RNA in situ) PMID:14681479
- Pcp4 (Purkinje cell protein 4): (TS22, RNA in situ) PMID:14681479
- Inhba: (TS20, RNA in situ) PMID:7821227
- Lipg: (TS22, RNA in situ) PMID:14681479
- Mid2: (TS22, RNA in situ) PMID:14681479
- Csnk1e: (TS22, RNA in situ) PMID:14681479
- Amd1: (TS22, RNA in situ) PMID:14681479
- Ndufb3: (TS22, RNA in situ) PMID:14681479
- Dlat: (TS22, RNA in situ) PMID:14681479
- Dusp9 (dual specificity phosphatase 9): (TS22, RNA in situ) PMID:14681479
- Alox12 (arachidonate 12-lipoxygenase): (TS22, RNA in situ) PMID:14681479
- Birc5: (TS22, RNA in situ) PMID:14681479
- Fgf11: (TS22, RNA in situ) PMID:14681479
- Nr1d2: (TS22, RNA in situ) PMID:14681479
- Zhx3: (TS22, RNA in situ) PMID:14681479
- Mis18a: (TS22, RNA in situ) PMID:14681479
- Llgl1: (TS22, RNA in situ) PMID:14681479
- Qtrt1: (TS22, RNA in situ) PMID:14681479
- Cbx1: (TS22, RNA in situ) PMID:14681479
- Lcat: (TS22, RNA in situ) PMID:14681479
- Mpo (myeloperoxidase): (TS22, RNA in situ) PMID:14681479
- Map3k7cl: (TS22, RNA in situ) PMID:14681479
- Pcsk1n (proprotein convertase subtilisin/kexin type 1 inhibitor): (TS22, RNA in situ) PMID:14681479
- Gcsh: (TS22, RNA in situ) PMID:14681479
- Setmar: (TS22, RNA in situ) PMID:14681479
- Agxt2: (TS22, RNA in situ) PMID:14681479
- Macroh2a1: (TS22, RNA in situ) PMID:14681479
- Pcyt1b: (TS22, RNA in situ) PMID:14681479
- Prkd3 (protein kinase D3): (TS22, RNA in situ) PMID:14681479
- Zbtb16: (TS22, RNA in situ) PMID:14681479
- Nr0b1: (TS22, RNA in situ) PMID:14681479
- Nudt21: (TS22, RNA in situ) PMID:14681479
- Cox6c: (TS22, RNA in situ) PMID:14681479
- Cryl1: (TS22, RNA in situ) PMID:14681479
- Chat (choline O-acetyltransferase): (TS22, RNA in situ) PMID:14681479
- Cdh20: (TS22, RNA in situ) PMID:14681479
- Rcn1: (TS23, RNA in situ) PMID:21267068
- Spcs2: (TS22, RNA in situ) PMID:14681479
- Slc30a1: (TS22, RNA in situ) PMID:14681479
- Tmpo: (TS22, RNA in situ) PMID:14681479
- Slc36a2: (TS22, RNA in situ) PMID:14681479
- Galnt1: (TS22, RNA in situ) PMID:14681479
- Ak3: (TS22, RNA in situ) PMID:14681479
- Prrx1: (TS22, RNA in situ) PMID:14681479
- Myod1: (TS22, RNA in situ) PMID:14681479
- Agps: (TS22, RNA in situ) PMID:14681479
- Lmo1: (TS22, RNA in situ) PMID:14681479
- Alpl: (TS22, RNA in situ) PMID:14681479
- Ndufa6: (TS22, RNA in situ) PMID:14681479
- Elf2: (TS22, RNA in situ) PMID:14681479
- Slc22a17: (TS22, RNA in situ) PMID:14681479
- Sord: (TS22, RNA in situ) PMID:14681479
- Alox12e: (TS22, RNA in situ) PMID:14681479
- E2f2: (TS22, RNA in situ) PMID:14681479
- Parvb: (TS22, RNA in situ) PMID:14681479
- Agpat5: (TS22, RNA in situ) PMID:14681479
- Cdk5: (TS22, RNA in situ) PMID:14681479
- Cpt1c: (TS22, RNA in situ) PMID:14681479
- Jmjd7: (TS22, RNA in situ) PMID:14681479
- Fgf21: (TS22, RNA in situ) PMID:14681479
- Entpd6: (TS22, RNA in situ) PMID:14681479
- Islr: (TS23, RNA in situ) PMID:21267068
- Lrrc3: (TS22, RNA in situ) PMID:14681479
- Kif5a (kinesin family member 5A): (TS22, RNA in situ) PMID:14681479
- Drd2: (TS22, RNA in situ) PMID:14681479
- Hk2 (hexokinase 2): (TS22, RNA in situ) PMID:14681479
- Hand1: (TS22, RNA in situ) PMID:14681479
- Dio2: (TS22, RNA in situ) PMID:14681479
- Polr1e: (TS22, RNA in situ) PMID:14681479
- Islr2 (immunoglobulin superfamily containing leucine-rich repeat 2): (TS22, RNA in situ) PMID:14681479
- Cenpf: (TS22, RNA in situ) PMID:14681479
- Hoxa2: (TS22, RNA in situ) PMID:14681479
- Hsd3b1 (hydroxy-delta-5-steroid dehydrogenase, 3 beta- and steroid delta-isomerase 1): (TS22, RNA in situ) PMID:14681479
- Fgf13: (TS22, RNA in situ) PMID:14681479
- Glrx: (TS22, RNA in situ) PMID:14681479
- Nos1: (TS22, RNA in situ) PMID:14681479
- Wnt2b: (TS22, RNA in situ) PMID:11507767; (TS22, RNA in situ) PMID:14681479
- Actr10: (TS22, RNA in situ) PMID:14681479
- Rad54b: (TS22, RNA in situ) PMID:14681479
- Fgf20: (TS22, RNA in situ) PMID:14681479
- Ak4: (TS22, RNA in situ) PMID:14681479
- mt-Atp6: (TS22, RNA in situ) PMID:14681479
- Smpd3: (TS22, RNA in situ) PMID:14681479
- Cyp7b1: (TS22, RNA in situ) PMID:14681479
- Cox10: (TS22, RNA in situ) PMID:14681479
- Foxl1: (TS22, RNA in situ) PMID:14681479
- Fgf12: (TS22, RNA in situ) PMID:14681479
- Tle1: (TS22, RNA in situ) PMID:14681479
- Hadh: (TS22, RNA in situ) PMID:14681479
- Uox: (TS22, RNA in situ) PMID:14681479
- Popdc2: (TS28, knock-in reporter) PMID:18189275
- Mknk1 (MAP kinase-interacting serine/threonine kinase 1): (TS22, RNA in situ) PMID:14681479
- Fasn: (TS22, RNA in situ) PMID:14681479
- Dolpp1: (TS22, RNA in situ) PMID:14681479
- Plcz1: (TS22, RNA in situ) PMID:14681479
- Rdh16: (TS22, RNA in situ) PMID:14681479
- Ttc3: (TS22, RNA in situ) PMID:14681479
- Hao1: (TS22, RNA in situ) PMID:14681479
- Suclg2: (TS22, RNA in situ) PMID:14681479
- Pigk: (TS22, RNA in situ) PMID:14681479
- Dusp7: (TS22, RNA in situ) PMID:14681479
- Slc45a3: (TS22, RNA in situ) PMID:14681479
- Ca13: (TS22, RNA in situ) PMID:14681479
- Cox5b: (TS22, RNA in situ) PMID:14681479
- Nfyb: (TS22, RNA in situ) PMID:14681479
- Foxf2: (TS22, RNA in situ) PMID:14681479
- Hmgcs2: (TS22, RNA in situ) PMID:14681479
- Ebf1: (TS22, RNA in situ) PMID:14681479
- Top2a: (TS22, RNA in situ) PMID:14681479
- Acaa1a: (TS22, RNA in situ) PMID:14681479
- Hmgn1 (high mobility group nucleosomal binding domain 1): (TS22, RNA in situ) PMID:14681479
- Hes6: (TS22, RNA in situ) PMID:14681479
- Slc35h1: (TS22, RNA in situ) PMID:14681479
- Sema3a: (TS22, RNA in situ) PMID:14681479
- Fzd1: (TS22, RNA in situ) PMID:14681479
- Ano1: (TS22, RNA in situ) PMID:14681479
- Zfp358: (TS22, RNA in situ) PMID:14681479
- Itsn1: (TS22, RNA in situ) PMID:14681479
- Glul: (TS22, RNA in situ) PMID:14681479
- Pde2a: (TS22, RNA in situ) PMID:14681479
- Rps6ka2: (TS22, RNA in situ) PMID:14681479
- Aebp1: (TS22, RNA in situ) PMID:14681479
- Rars1: (TS22, RNA in situ) PMID:14681479
- Ndufa13: (TS22, RNA in situ) PMID:14681479
- Rcan1: (TS22, RNA in situ) PMID:14681479
- Gask1b: (TS19, RNA in situ) PMID:18956345; (TS15, RNA in situ) PMID:18956345; 1 more
- Inppl1: (TS22, RNA in situ) PMID:14681479
- Atp4b: (TS22, RNA in situ) PMID:14681479
- Gatm: (TS22, RNA in situ) PMID:14681479
- Kifc1: (TS22, RNA in situ) PMID:14681479
- Sars1: (TS22, RNA in situ) PMID:14681479
- Rxrg: (TS22, RNA in situ) PMID:14681479
- Spic: (TS22, RNA in situ) PMID:14681479
- Rgmb: (TS22, RNA in situ) PMID:15053976
- Mthfd1l: (TS22, RNA in situ) PMID:14681479
- Esd: (TS22, RNA in situ) PMID:14681479
- Cbs: (TS22, RNA in situ) PMID:14681479
- Prrx2: (TS22, RNA in situ) PMID:14681479
- Cdh8: (TS22, RNA in situ) PMID:14681479
- Atp6v1c2: (TS22, RNA in situ) PMID:14681479
- Trib2: (TS22, RNA in situ) PMID:14681479
- Slc22a13 (solute carrier family 22 (organic cation transporter), member 13): (TS22, RNA in situ) PMID:14681479
- Smc3: (TS22, RNA in situ) PMID:14681479
- Cyp2d10: (TS22, RNA in situ) PMID:14681479
- Gss: (TS22, RNA in situ) PMID:14681479
- Ndufs3: (TS22, RNA in situ) PMID:14681479
- Pde6d: (TS22, RNA in situ) PMID:14681479
- Med14: (TS22, RNA in situ) PMID:14681479
- Itpa: (TS22, RNA in situ) PMID:14681479
- Adcy8: (TS22, RNA in situ) PMID:14681479
- Atp6v1e1: (TS22, RNA in situ) PMID:14681479
- Cdh6: (TS22, RNA in situ) PMID:14681479
- Fzd3: (TS22, RNA in situ) PMID:14681479
- Fbxl22: (TS23, RNA in situ) PMID:21267068
- Fah: (TS22, RNA in situ) PMID:14681479
- Phox2a: (TS22, RNA in situ) PMID:14681479
- Hsd17b7: (TS22, RNA in situ) PMID:14681479
- Shroom1: (TS22, RNA in situ) PMID:14681479
- Rbm11: (TS22, RNA in situ) PMID:14681479
- Sst: (TS22, RNA in situ) PMID:14681479
- Wnt9a (WNT family member 9A): (TS22, RNA in situ) PMID:14681479
- Wnt4: (TS22, RNA in situ) PMID:14681479; (TS19, RNA in situ) PMID:18364260
- Fads1: (TS22, RNA in situ) PMID:14681479
- Cox6b1: (TS22, RNA in situ) PMID:14681479
- Ugt1a1: (TS22, RNA in situ) PMID:14681479
- Slc20a1: (TS22, RNA in situ) PMID:14681479
- Prim2: (TS22, RNA in situ) PMID:14681479
- Pura: (TS22, RNA in situ) PMID:14681479
- Tesk2: (TS22, RNA in situ) PMID:14681479
- Adcy2: (TS22, RNA in situ) PMID:14681479
- Mxd1: (TS22, RNA in situ) PMID:14681479
- Hmgcs1: (TS22, RNA in situ) PMID:14681479
- Skida1: (TS23, RNA in situ) PMID:21267068
- Fars2: (TS22, RNA in situ) PMID:14681479
- Cox7c: (TS22, RNA in situ) PMID:14681479
- Idh3b: (TS22, RNA in situ) PMID:14681479
- Bckdha: (TS22, RNA in situ) PMID:14681479
- Bmp4: (TS22, RNA in situ) PMID:14681479
- Lix1: (TS22, RNA in situ) PMID:14681479
- Cntf: (TS22, RNA in situ) PMID:14681479
- Anxa11: (TS22, RNA in situ) PMID:14681479
- Pycard: (TS15, RNA in situ) PMID:11139337
- Cdk1: (TS22, RNA in situ) PMID:14681479
- Ezr: (TS22, RNA in situ) PMID:14681479
- D16Ertd472e: (TS22, RNA in situ) PMID:14681479
- Eno2: (TS22, RNA in situ) PMID:14681479
- Ppcdc: (TS22, RNA in situ) PMID:14681479
- Pld2: (TS22, RNA in situ) PMID:14681479
- Hs3st2: (TS22, RNA in situ) PMID:14681479
- Fgf1: (TS22, RNA in situ) PMID:14681479
- Ddx5: (TS22, RNA in situ) PMID:14681479
- Amd2: (TS22, RNA in situ) PMID:14681479
- Gsto2: (TS22, RNA in situ) PMID:14681479
- Lrp6: (TS22, RNA in situ) PMID:14681479
- Ptprd: (TS22, RNA in situ) PMID:14681479
- Msn: (TS23, RNA in situ) PMID:21267068
- Dmrta2: (TS22, RNA in situ) PMID:14681479
- Ptgis: (TS22, RNA in situ) PMID:14681479
- Zfp516: (TS22, RNA in situ) PMID:14681479
- Prmt2: (TS22, RNA in situ) PMID:14681479
- Cyp26a1: (TS22, RNA in situ) PMID:14681479
- Lhx3: (TS22, RNA in situ) PMID:14681479
- Gstm1 (glutathione S-transferase, mu 1): (TS22, RNA in situ) PMID:14681479
- H6pd: (TS22, RNA in situ) PMID:14681479
- Sgo1: (TS22, RNA in situ) PMID:14681479
- Nme1: (TS22, RNA in situ) PMID:14681479
- Dlx5 (distal-less homeobox 5): (TS22, RNA in situ) PMID:14681479
- Tcf12: (TS22, RNA in situ) PMID:14681479
- Mtap: (TS22, RNA in situ) PMID:14681479
- Gldc: (TS22, RNA in situ) PMID:14681479
- Chkb: (TS22, RNA in situ) PMID:14681479
- Csrp1: (TS22, RNA in situ) PMID:14681479
- Neurod1: (TS22, RNA in situ) PMID:14681479
- Polr1b (polymerase (RNA) I polypeptide B): (TS22, RNA in situ) PMID:14681479
- Scaf4 (SR-related CTD-associated factor 4): (TS22, RNA in situ) PMID:14681479
- Pla2g15: (TS22, RNA in situ) PMID:14681479
- Mettl6: (TS22, RNA in situ) PMID:14681479
- Ddost: (TS22, RNA in situ) PMID:14681479
- Glrb: (TS22, RNA in situ) PMID:14681479
- Gmpr: (TS22, RNA in situ) PMID:14681479
- Hagh: (TS22, RNA in situ) PMID:14681479
- Col3a1: (TS23, RNA in situ) PMID:21267068
- Impa2: (TS22, RNA in situ) PMID:14681479
- Syt2 (synaptotagmin II): (TS22, RNA in situ) PMID:14681479
- Gpx2: (TS22, RNA in situ) PMID:14681479
- Man1a2: (TS22, RNA in situ) PMID:14681479
- Rev3l: (TS22, RNA in situ) PMID:14681479
- Stil: (TS22, RNA in situ) PMID:14681479
- Pla2g4a: (TS22, RNA in situ) PMID:14681479
- Atic: (TS22, RNA in situ) PMID:14681479
- Dbh: (TS22, RNA in situ) PMID:14681479
- Ca3: (TS22, RNA in situ) PMID:14681479
- St8sia1: (TS22, RNA in situ) PMID:14681479
- Tars1: (TS22, RNA in situ) PMID:14681479
- Lhx4: (TS22, RNA in situ) PMID:14681479
- Hgd: (TS22, RNA in situ) PMID:14681479
- Ogt: (TS22, RNA in situ) PMID:14681479
- Zfp655: (TS22, RNA in situ) PMID:14681479
- Abcc9: (TS22, RNA in situ) PMID:14681479
- Efna5: (TS22, RNA in situ) PMID:14681479
- Plxnb2: (TS22, RNA in situ) PMID:14681479
- Setd5: (TS22, RNA in situ) PMID:14681479
- Iars1: (TS22, RNA in situ) PMID:14681479
- Fyn: (TS22, RNA in situ) PMID:14681479
- Prdx6: (TS22, RNA in situ) PMID:14681479
- Sult2b1: (TS22, RNA in situ) PMID:14681479
- Pgk1: (TS22, RNA in situ) PMID:14681479
- Tfb2m: (TS23, RNA in situ) PMID:21267068
- Twf2: (TS22, RNA in situ) PMID:14681479
- Polr2c: (TS22, RNA in situ) PMID:14681479
- Stk25: (TS22, RNA in situ) PMID:14681479
- Pold1: (TS22, RNA in situ) PMID:14681479
- Btg3: (TS22, RNA in situ) PMID:14681479
- Cmas: (TS22, RNA in situ) PMID:14681479
- Gstm4: (TS22, RNA in situ) PMID:14681479
- Fstl1: (TS23, RNA in situ) PMID:21267068
- Cyp2a5: (TS22, RNA in situ) PMID:14681479
- Unc45a: (TS23, RNA in situ) PMID:21267068
- Cntn1: (TS22, RNA in situ) PMID:14681479
- Cdk18: (TS26, northern) PMID:1437147
- Dclk2: (TS22, RNA in situ) PMID:14681479
- Lox: (TS22, RNA in situ) PMID:14681479
- Gabrb2: (TS22, RNA in situ) PMID:14681479
- Smpx: (TS22, RNA in situ) PMID:14681479
- Mupc: (TS22, RNA in situ) PMID:14681479
- Ube2g2: (TS22, RNA in situ) PMID:14681479
- Ndufab1: (TS22, RNA in situ) PMID:14681479
- Tacr3: (TS22, RNA in situ) PMID:14681479
- Acat2: (TS22, RNA in situ) PMID:14681479
- Ugt1a10: (TS22, RNA in situ) PMID:14681479
- Mtcl3: (TS22, RNA in situ) PMID:14681479
- Dkk2 (dickkopf WNT signaling pathway inhibitor 2): (TS22, RNA in situ) PMID:14681479
- Apbb1: (TS22, RNA in situ) PMID:14681479
- Akr1c6: (TS22, RNA in situ) PMID:14681479
- St6galnac6: (TS22, RNA in situ) PMID:14681479
- Jag2: (TS20, RNA in situ) PMID:9817915; (TS17, RNA in situ) PMID:9817915; 1 more
- Dio3: (TS22, RNA in situ) PMID:14681479
- Ndufs5: (TS22, RNA in situ) PMID:14681479
- Sema7a: (TS22, RNA in situ) PMID:14681479
- Slc26a1: (TS22, RNA in situ) PMID:14681479
- Abcf2: (TS22, RNA in situ) PMID:14681479
- Atp5pd: (TS22, RNA in situ) PMID:14681479
- Ptges2: (TS22, RNA in situ) PMID:14681479
- Slc37a4: (TS22, RNA in situ) PMID:14681479
- Tm7sf2: (TS22, RNA in situ) PMID:14681479
- Ip6k2: (TS22, RNA in situ) PMID:14681479
- Hes3: (TS22, RNA in situ) PMID:14681479
- Ntf3: (TS22, RNA in situ) PMID:14681479
- Slc16a7: (TS22, RNA in situ) PMID:14681479
- Grin1: (TS22, RNA in situ) PMID:14681479
- Fpgs: (TS22, RNA in situ) PMID:14681479
- Calm3: (TS22, RNA in situ) PMID:14681479
- Hsd17b10: (TS22, RNA in situ) PMID:14681479
- Msmo1: (TS22, RNA in situ) PMID:14681479
- Pycr2: (TS22, RNA in situ) PMID:14681479
- Pfkm: (TS22, RNA in situ) PMID:14681479
- Dars2: (TS22, RNA in situ) PMID:14681479
- Sertad4b: (TS22, RNA in situ) PMID:14681479
- Slc16a3: (TS22, RNA in situ) PMID:14681479
- Rdh10: (TS22, RNA in situ) PMID:14681479
- Itpk1 (inositol 1,3,4-triphosphate 5/6 kinase): (TS22, RNA in situ) PMID:14681479
- Slc16a1: (TS22, RNA in situ) PMID:14681479
- Slc19a1: (TS22, RNA in situ) PMID:14681479
- Gucy1b1: (TS22, RNA in situ) PMID:14681479
- Cux1: (TS22, RNA in situ) PMID:14681479
- Polr3h: (TS22, RNA in situ) PMID:14681479
- Yars1: (TS22, RNA in situ) PMID:14681479
- Hsd3b7: (TS22, RNA in situ) PMID:14681479
- Pfkfb2 (6-phosphofructo-2-kinase/fructose-2,6-biphosphatase 2): (TS22, RNA in situ) PMID:14681479
- Avp: (TS22, RNA in situ) PMID:14681479
- Cyp26b1: (TS22, RNA in situ) PMID:14681479
- Lmo2: (TS22, RNA in situ) PMID:14681479
- Il11ra1: (TS23, RNA in situ) PMID:21267068
- Spdef: (TS22, RNA in situ) PMID:14681479
- Adcy3: (TS22, RNA in situ) PMID:14681479
- Lsamp: (TS22, RNA in situ) PMID:14681479
- Inpp5e: (TS22, RNA in situ) PMID:14681479
- Abcd2: (TS22, RNA in situ) PMID:14681479
- Mthfd1: (TS22, RNA in situ) PMID:14681479
- Idh3a: (TS22, RNA in situ) PMID:14681479
- Atp5mc2: (TS22, RNA in situ) PMID:14681479
- Il10rb: (TS22, RNA in situ) PMID:14681479
- Btf3l4: (TS22, RNA in situ) PMID:14681479
- Gnmt: (TS22, RNA in situ) PMID:14681479
- Stag1: (TS22, RNA in situ) PMID:14681479
- Dhodh: (TS22, RNA in situ) PMID:14681479
- S100b: (TS22, RNA in situ) PMID:14681479
- Atp6v0d2: (TS22, RNA in situ) PMID:14681479
- Enoph1: (TS22, RNA in situ) PMID:14681479
- Mboat1 (membrane bound O-acyltransferase domain containing 1): (TS22, RNA in situ) PMID:14681479
- Ghitm: (TS22, RNA in situ) PMID:14681479
- Pdha1: (TS22, RNA in situ) PMID:14681479
- Otx1: (TS22, RNA in situ) PMID:14681479
- Rpia: (TS22, RNA in situ) PMID:14681479
- Slc27a6: (TS22, RNA in situ) PMID:14681479
- Pcdh9: (TS22, RNA in situ) PMID:14681479
- Cox7b: (TS22, RNA in situ) PMID:14681479
- Ifit2: (TS22, RNA in situ) PMID:14681479
- Gan: (TS22, RNA in situ) PMID:14681479
- Fzd10: (TS22, RNA in situ) PMID:14681479
- Gcnt2: (TS22, RNA in situ) PMID:14681479
- Pla2g5: (TS22, RNA in situ) PMID:14681479
- Cldn8 (claudin 8): (TS22, RNA in situ) PMID:14681479
- Mat1a: (TS22, RNA in situ) PMID:14681479
- Dhrs3: (TS22, RNA in situ) PMID:14681479
- Abt1: (TS22, RNA in situ) PMID:14681479
- Gale (galactose-4-epimerase, UDP): (TS22, RNA in situ) PMID:14681479
- Art4: (TS22, RNA in situ) PMID:14681479
- Dpm1 (dolichyl-phosphate mannosyltransferase subunit 1, catalytic): (TS22, RNA in situ) PMID:14681479
- Map2k1: (TS22, RNA in situ) PMID:14681479
- Hdc (histidine decarboxylase): (TS22, RNA in situ) PMID:14681479
- Ndufb10: (TS22, RNA in situ) PMID:14681479
- Dusp1: (TS22, RNA in situ) PMID:14681479
- Fabp3: (TS22, RNA in situ) PMID:14681479
- Pold3: (TS22, RNA in situ) PMID:14681479
- Wnt7b (WNT family member 7B): (TS19, RNA in situ) PMID:18364260; (TS22, RNA in situ) PMID:14681479
- Pnck: (TS22, RNA in situ) PMID:14681479
- Plod2: (TS22, RNA in situ) PMID:14681479
- Pds5b: (TS22, RNA in situ) PMID:14681479
- Acadm: (TS22, RNA in situ) PMID:14681479
- Cbr2: (TS22, RNA in situ) PMID:14681479
- Ntrk3: (TS22, RNA in situ) PMID:14681479
- Anpep (alanyl aminopeptidase, membrane): (TS22, RNA in situ) PMID:14681479
- Pla2g12a: (TS22, RNA in situ) PMID:14681479
- Nars1: (TS22, RNA in situ) PMID:14681479
- Idh3g: (TS22, RNA in situ) PMID:14681479
- Pex14: (TS22, RNA in situ) PMID:14681479
- Sox2: (TS22, RNA in situ) PMID:14681479
- Gpx6: (TS22, RNA in situ) PMID:14681479
- Eci2: (TS22, RNA in situ) PMID:14681479
- Phpt1: (TS22, RNA in situ) PMID:14681479
- Gpd1: (TS22, RNA in situ) PMID:14681479
- Pmm2: (TS22, RNA in situ) PMID:14681479
- Gpt2 (glutamic pyruvate transaminase (alanine aminotransferase) 2): (TS22, RNA in situ) PMID:14681479
- Tk1 (thymidine kinase 1): (TS22, RNA in situ) PMID:14681479
- Mgam2-ps: (TS22, RNA in situ) PMID:14681479
- Efna1: (TS22, RNA in situ) PMID:14681479
- Coxfa4: (TS22, RNA in situ) PMID:14681479
- Wnt3a: (TS22, RNA in situ) PMID:14681479; (TS19, RNA in situ) PMID:18364260
- Acot3: (TS22, RNA in situ) PMID:14681479
- Me2: (TS22, RNA in situ) PMID:14681479
- Ctnna2: (TS22, RNA in situ) PMID:14681479
- Lalba (lactalbumin, alpha): (TS22, RNA in situ) PMID:14681479
- Farsa: (TS22, RNA in situ) PMID:14681479
- Syt6: (TS22, RNA in situ) PMID:14681479
- Igsf5: (TS22, RNA in situ) PMID:14681479
- Tgif2: (TS22, RNA in situ) PMID:14681479
- Bambi: (TS22, RNA in situ) PMID:14681479
- Pax7: (TS22, RNA in situ) PMID:14681479
- Hpgds: (TS22, RNA in situ) PMID:14681479
- Chdh: (TS22, RNA in situ) PMID:14681479
- Adcy6: (TS22, RNA in situ) PMID:14681479
- Syncrip: (TS22, RNA in situ) PMID:14681479
- Cox5b-ps: (TS22, RNA in situ) PMID:14681479
- Klf2: (TS22, RNA in situ) PMID:14681479
- Pla2g2f: (TS22, RNA in situ) PMID:14681479
- Sod3: (TS22, RNA in situ) PMID:14681479
- Dgkz: (TS22, RNA in situ) PMID:14681479
- Gnpat: (TS22, RNA in situ) PMID:14681479
- Ccn1: (TS22, RNA in situ) PMID:14681479
- Golga4: (TS22, RNA in situ) PMID:14681479
- Sprr1a: (TS22, RNA in situ) PMID:14681479
- Mgst1: (TS22, RNA in situ) PMID:14681479
- Wnt6: (TS22, RNA in situ) PMID:14681479
- Chaf1b: (TS22, RNA in situ) PMID:14681479
- Akr1b1: (TS22, RNA in situ) PMID:14681479
- Helz2: (TS22, RNA in situ) PMID:14681479
- Mboat2 (membrane bound O-acyltransferase domain containing 2): (TS22, RNA in situ) PMID:14681479
- Polr1c: (TS22, RNA in situ) PMID:14681479
- Pgam2: (TS22, RNA in situ) PMID:14681479
- Lrig1: (TS22, RNA in situ) PMID:14681479
- Sox5: (TS22, RNA in situ) PMID:14681479
- mt-Co3: (TS22, RNA in situ) PMID:14681479
- Adh5: (TS22, RNA in situ) PMID:14681479
- Akap8: (TS22, RNA in situ) PMID:14681479
- Irx2: (TS22, RNA in situ) PMID:14681479
- Gnpnat1: (TS22, RNA in situ) PMID:14681479
- Fgfr2: (TS22, RNA in situ) PMID:14681479
- Sdhc: (TS22, RNA in situ) PMID:14681479
- Mecom: (TS22, RNA in situ) PMID:14681479
- Pld1: (TS22, RNA in situ) PMID:14681479
- Apoe: (TS22, RNA in situ) PMID:14681479
- Chrna4: (TS22, RNA in situ) PMID:14681479
- Mgst3: (TS22, RNA in situ) PMID:14681479
- Ifit1: (TS22, RNA in situ) PMID:14681479
- Elk1: (TS22, RNA in situ) PMID:14681479
- Syne1: (TS22, RNA in situ) PMID:14681479
- Apobec3: (TS22, RNA in situ) PMID:14681479
- Cds1: (TS22, RNA in situ) PMID:14681479
- Polr2a: (TS22, RNA in situ) PMID:14681479
- Csnk2a2: (TS22, RNA in situ) PMID:14681479
- Slc23a1: (TS22, RNA in situ) PMID:14681479
- Eps8l3: (TS22, RNA in situ) PMID:14681479
- Kif5b: (TS22, RNA in situ) PMID:14681479
- Aass: (TS22, RNA in situ) PMID:14681479
- Trappc10: (TS22, RNA in situ) PMID:14681479
- Cxcl10: (TS22, RNA in situ) PMID:14681479
- Xylt2 (xylosyltransferase II): (TS22, RNA in situ) PMID:14681479
- Pla2g4e: (TS22, RNA in situ) PMID:14681479
- Gfpt1: (TS22, RNA in situ) PMID:14681479
- Arg2: (TS22, RNA in situ) PMID:14681479
- Ddah2: (TS22, RNA in situ) PMID:14681479
- Hk3: (TS22, RNA in situ) PMID:14681479
- Cdh15: (TS22, RNA in situ) PMID:14681479
- Gstt1: (TS22, RNA in situ) PMID:14681479
- Th: (TS22, RNA in situ) PMID:14681479
- Dnajc16: (TS22, RNA in situ) PMID:14681479
- Aurkaip1 (aurora kinase A interacting protein 1): (TS22, RNA in situ) PMID:14681479
- Mtmr7: (TS22, RNA in situ) PMID:14681479
- Myh10: (TS23, RNA in situ) PMID:21267068
- Pgm2: (TS22, RNA in situ) PMID:14681479
- Ror1 (receptor tyrosine kinase-like orphan receptor 1): (TS22, RNA in situ) PMID:14681479
- Nkx2-5: (TS22, RNA in situ) PMID:14681479
- Sat1: (TS22, RNA in situ) PMID:14681479
- Trp53inp1: (TS22, RNA in situ) PMID:14681479
- Gbp2: (TS22, RNA in situ) PMID:14681479
- Plch2: (TS22, RNA in situ) PMID:14681479
- Dpysl4 (dihydropyrimidinase-like 4): (TS22, RNA in situ) PMID:14681479
- Acadsb: (TS22, RNA in situ) PMID:14681479
- Ndufv3: (TS22, RNA in situ) PMID:14681479
- Tubb4a: (TS22, RNA in situ) PMID:14681479
- Scd1: (TS22, RNA in situ) PMID:14681479
- Gclm: (TS22, RNA in situ) PMID:14681479
- Gys1: (TS22, RNA in situ) PMID:14681479
- Cyb5r1: (TS22, RNA in situ) PMID:14681479
- Phox2b: (TS22, RNA in situ) PMID:14681479
- Ces1e: (TS22, RNA in situ) PMID:14681479
- Stmn3: (TS22, RNA in situ) PMID:14681479
- Atp5pf: (TS22, RNA in situ) PMID:14681479
- Eno3 (enolase 3, beta muscle): (TS22, RNA in situ) PMID:14681479
- Ifngr2: (TS22, RNA in situ) PMID:14681479
- C1galt1: (TS22, RNA in situ) PMID:14681479
- Pglyrp1: (TS22, RNA in situ) PMID:14681479
- Ttyh1: (TS22, RNA in situ) PMID:14681479
- Tpi1: (TS22, RNA in situ) PMID:14681479
- Syne2: (TS22, RNA in situ) PMID:14681479
- Rnaset2b: (TS22, RNA in situ) PMID:14681479
- Pafah1b1: (TS22, RNA in situ) PMID:14681479
- Slc5a3: (TS22, RNA in situ) PMID:14681479
- Atp1b3: (TS22, RNA in situ) PMID:14681479
- Fgf3: (TS22, RNA in situ) PMID:14681479
- Alb: (TS15, RNA in situ) PMID:1764997
- Ntm: (TS22, RNA in situ) PMID:14681479
- Gba1: (TS22, RNA in situ) PMID:14681479
- Ugt1a6a: (TS22, RNA in situ) PMID:14681479
- Mapk8ip2: (TS22, RNA in situ) PMID:14681479
- Slc7a8: (TS22, RNA in situ) PMID:14681479
- Ndufs2: (TS22, RNA in situ) PMID:14681479
- Foxd2 (forkhead box D2): (TS22, RNA in situ) PMID:14681479
- Prkca: (TS22, RNA in situ) PMID:14681479
- Hap1 (huntingtin-associated protein 1): (TS22, RNA in situ) PMID:14681479
- Cyp2f2: (TS22, RNA in situ) PMID:14681479
- Acsm3: (TS22, RNA in situ) PMID:14681479
- Galnt3: (TS22, RNA in situ) PMID:14681479
- Ndrg2: (TS22, RNA in situ) PMID:14681479
- Cdc14a: (TS22, RNA in situ) PMID:14681479
- Pde1b: (TS22, RNA in situ) PMID:14681479
- Abcb6: (TS22, RNA in situ) PMID:14681479
- Gpx4: (TS22, RNA in situ) PMID:14681479
- Dhcr24: (TS22, RNA in situ) PMID:14681479
- Slc13a1: (TS22, RNA in situ) PMID:14681479
- Calcb: (TS22, RNA in situ) PMID:14681479
- Ampd3: (TS22, RNA in situ) PMID:14681479
- Uroc1: (TS22, RNA in situ) PMID:14681479
- Melk (maternal embryonic leucine zipper kinase): (TS22, RNA in situ) PMID:14681479
- Ifit3 (interferon-induced protein with tetratricopeptide repeats 3): (TS22, RNA in situ) PMID:14681479
- Tle5: (TS22, RNA in situ) PMID:14681479
- Abcb4: (TS22, RNA in situ) PMID:14681479
- Rasgrf1: (TS22, RNA in situ) PMID:14681479
- Pigs: (TS22, RNA in situ) PMID:14681479
- Pik3r3: (TS22, RNA in situ) PMID:14681479
- Gtf2h2: (TS22, RNA in situ) PMID:14681479
- Pla2g3: (TS22, RNA in situ) PMID:14681479
- Hsd3b9: (TS22, RNA in situ) PMID:14681479
- Pde3a: (TS22, RNA in situ) PMID:14681479
- Bub1b: (TS22, RNA in situ) PMID:14681479
- Atp6v1h: (TS22, RNA in situ) PMID:14681479
- Slc38a7: (TS22, RNA in situ) PMID:14681479
- Slc32a1: (TS22, RNA in situ) PMID:14681479
- Dtymk: (TS22, RNA in situ) PMID:14681479
- Aurkb: (TS22, RNA in situ) PMID:14681479
- Ndufa12: (TS22, RNA in situ) PMID:14681479
- Ncam2: (TS22, RNA in situ) PMID:14681479
- Kremen1: (TS22, RNA in situ) PMID:14681479
- Atp6v1d (ATPase, H+ transporting, lysosomal V1 subunit D): (TS22, RNA in situ) PMID:14681479
- Chrnb4: (TS22, RNA in situ) PMID:14681479
- Paxbp1: (TS22, RNA in situ) PMID:14681479
- Pigo: (TS22, RNA in situ) PMID:14681479
- Pfkp (phosphofructokinase, platelet): (TS22, RNA in situ) PMID:14681479
- Ppa1: (TS22, RNA in situ) PMID:14681479
- Gadd45g: (TS22, RNA in situ) PMID:14681479
- Pla2g10: (TS22, RNA in situ) PMID:14681479
- Arid1b: (TS22, RNA in situ) PMID:14681479
- Chst12: (TS22, RNA in situ) PMID:14681479
- Vim: (TS22, RNA in situ) PMID:14681479
- Fgf18: (TS22, RNA in situ) PMID:14681479
- Mvk (mevalonate kinase): (TS22, RNA in situ) PMID:14681479
- Ca11: (TS22, RNA in situ) PMID:14681479
- Sbk1: (TS22, RNA in situ) PMID:14681479
- Txnrd1: (TS22, RNA in situ) PMID:14681479
- Pitx2: (TS22, RNA in situ) PMID:14681479
- Dbt: (TS22, RNA in situ) PMID:14681479
- Atp7b: (TS22, RNA in situ) PMID:14681479
- Spag5: (TS22, RNA in situ) PMID:14681479
- Pvalb: (TS22, RNA in situ) PMID:14681479
- Odc1: (TS22, RNA in situ) PMID:14681479
- Asrgl1: (TS22, RNA in situ) PMID:14681479
- Nfib: (TS22, RNA in situ) PMID:14681479
- Hsd3b6: (TS22, RNA in situ) PMID:14681479
- Pigv: (TS22, RNA in situ) PMID:14681479
- Cdca7: (TS22, RNA in situ) PMID:14681479
- Nans: (TS22, RNA in situ) PMID:14681479
- Hpgd: (TS22, RNA in situ) PMID:14681479
- Wnt5a: (TS19, RNA in situ) PMID:18364260; (TS22, RNA in situ) PMID:14681479
- Reln: (TS22, RNA in situ) PMID:14681479
- Acly (ATP citrate lyase): (TS22, RNA in situ) PMID:14681479
- Scd2: (TS22, RNA in situ) PMID:14681479
- En1: (TS22, RNA in situ) PMID:14681479
- Soat1: (TS22, RNA in situ) PMID:14681479
- Nfix: (TS22, RNA in situ) PMID:14681479
- Adsl: (TS22, RNA in situ) PMID:14681479
- Suv39h1: (TS22, RNA in situ) PMID:14681479
- Ephx2: (TS22, RNA in situ) PMID:14681479
- Pimreg: (TS23, RNA in situ) PMID:21267068
- Ca10 (carbonic anhydrase 10): (TS22, RNA in situ) PMID:14681479
- Atp5mc3: (TS22, RNA in situ) PMID:14681479
- Pygb: (TS22, RNA in situ) PMID:14681479
- Pank3: (TS22, RNA in situ) PMID:14681479
- Efna2: (TS22, RNA in situ) PMID:14681479
- Aldh4a1: (TS22, RNA in situ) PMID:14681479
- Pcdhg: (TS22, RNA in situ) PMID:14681479
- Itgb2: (TS22, RNA in situ) PMID:14681479
- Arhgap11a: (TS22, RNA in situ) PMID:14681479
- Rsph1: (TS22, RNA in situ) PMID:14681479
- Dip2a: (TS22, RNA in situ) PMID:14681479
- Sgpl1: (TS22, RNA in situ) PMID:14681479
- Dhfr: (TS22, RNA in situ) PMID:14681479
- Qars1: (TS22, RNA in situ) PMID:14681479
- Tle3: (TS22, RNA in situ) PMID:14681479
- Slc35b4: (TS22, RNA in situ) PMID:14681479
- Runx2: (TS22, RNA in situ) PMID:14681479
- Ddx3x: (TS22, RNA in situ) PMID:14681479
- Alx3: (TS22, RNA in situ) PMID:14681479
- Ca1: (TS22, RNA in situ) PMID:14681479
- Gjb2: (TS22, RNA in situ) PMID:14681479
- Rnf149 (ring finger protein 149): (TS22, RNA in situ) PMID:14681479
- Entpd4: (TS22, RNA in situ) PMID:14681479
- Neo1: (TS22, RNA in situ) PMID:14681479
- Ext2: (TS22, RNA in situ) PMID:14681479
- Vars2: (TS22, RNA in situ) PMID:14681479
- Inpp5j: (TS22, RNA in situ) PMID:14681479
- Wnt11: (TS22, RNA in situ) PMID:14681479
- Prune2: (TS22, RNA in situ) PMID:14681479
- Fdft1: (TS22, RNA in situ) PMID:14681479
- Mccc1: (TS22, RNA in situ) PMID:14681479
- Slc47a1: (TS22, RNA in situ) PMID:14681479
- Tmem131l: (TS22, RNA in situ) PMID:14681479
- Rhox5: (TS22, RNA in situ) PMID:14681479
- Tff2: (TS22, RNA in situ) PMID:14681479
- Atrx: (TS22, RNA in situ) PMID:14681479
- Epha7: (TS22, RNA in situ) PMID:14681479
- Sphk2: (TS22, RNA in situ) PMID:14681479
- B3galt2 (UDP-Gal:betaGlcNAc beta 1,3-galactosyltransferase, polypeptide 2): (TS22, RNA in situ) PMID:14681479
- Zfp423: (TS22, RNA in situ) PMID:14681479
- Tgtp2: (TS22, RNA in situ) PMID:14681479
- Abat: (TS22, RNA in situ) PMID:14681479
- Pipox: (TS22, RNA in situ) PMID:14681479
- Cars1: (TS22, RNA in situ) PMID:14681479
- Gne: (TS22, RNA in situ) PMID:14681479
- Ldhc: (TS22, RNA in situ) PMID:14681479
- Gsn: (TS22, RNA in situ) PMID:14681479
- Aars1: (TS22, RNA in situ) PMID:14681479
- Rnf128: (TS22, RNA in situ) PMID:14681479
- Atoh1: (TS28, northern) PMID:7721778; (TS28, RNA in situ) PMID:7721778; 1 more
